# rno-miR-200b-3p

Organism: Rattus norvegicus
Source: miRDB v6.0
Method: targets predicted by MirTarget, scored from 50 to 100; a score above 80 is most likely real

Predicted targets, score 80 to 90 (111):
- Dusp1 (dual specificity phosphatase 1)
- Psip1 (PC4 and SRSF1 interacting protein 1)
- Nfya (nuclear transcription factor Y subunit alpha)
- Ankrd44 (ankyrin repeat domain 44)
- Tbk1 (TANK-binding kinase 1)
- Atl2 (atlastin GTPase 2)
- Ric3 (RIC3 acetylcholine receptor chaperone)
- Scel (sciellin)
- Nup107 (nucleoporin 107)
- Lcp2 (lymphocyte cytosolic protein 2)
- Serpini1 (serpin family I member 1)
- Sulf1 (sulfatase 1)
- Nck2 (NCK adaptor protein 2)
- Oat (ornithine aminotransferase)
- Wasf1 (WASP family member 1)
- Rapgef2 (Rap guanine nucleotide exchange factor 2)
- Hectd2 (HECT domain E3 ubiquitin protein ligase 2)
- Mmgt1 (membrane magnesium transporter 1)
- Uba6 (ubiquitin-like modifier activating enzyme 6)
- Prdm1 (PR/SET domain 1)
- Ier5 (immediate early response 5)
- Matr3 (matrin 3)
- Phex (phosphate regulating endopeptidase X-linked)
- Mdm4 (MDM4 regulator of p53)
- Ttc14 (tetratricopeptide repeat domain 14)
- Casp2 (caspase 2)
- Tubb3 (tubulin, beta 3 class III)
- Ppp1r18 (protein phosphatase 1, regulatory subunit 18)
- Nudt4 (nudix hydrolase 4)
- Ankrd40 (ankyrin repeat domain 40)
- Serinc1 (serine incorporator 1)
- Pitpnm1 (phosphatidylinositol transfer protein, membrane-associated 1)
- Sema6d (semaphorin 6D)
- Dnajb5 (DnaJ heat shock protein family (Hsp40) member B5)
- Nup160 (nucleoporin 160)
- Sec24a (SEC24 homolog A, COPII component)
- Elavl2 (ELAV like RNA binding protein 2)
- Utp11 (UTP11, small subunit processome component)
- Chrdl1 (chordin-like 1)
- Slc6a15 (solute carrier family 6 member 15)
- Lpar1 (lysophosphatidic acid receptor 1)
- Nbr1 (NBR1, autophagy cargo receptor)
- Rlig1 (RNA 5'-phosphate and 3'-OH ligase 1)
- Trmt9b (tRNA methyltransferase 9B (putative))
- St6galnac5 (ST6 N-acetylgalactosaminide alpha-2,6-sialyltransferase 5)
- Rock2 (Rho-associated coiled-coil containing protein kinase 2)
- Tsc22d2 (TSC22 domain family, member 2)
- Clasp2 (cytoplasmic linker associated protein 2)
- Ulk2 (unc-51 like autophagy activating kinase 2)
- Epm2aip1 (EPM2A interacting protein 1)
- Gata4 (GATA binding protein 4)
- Elmod1 (ELMO domain containing 1)
- Kdr (kinase insert domain receptor)
- Tent4b (terminal nucleotidyltransferase 4B)
- Tram1l1 (translocation associated membrane protein 1-like 1)
- Zfp292 (zinc finger protein 292)
- Nrg1 (neuregulin 1)
- Zcchc24 (zinc finger CCHC-type containing 24)
- Hmgb3 (high mobility group box 3)
- Cacna1c (calcium voltage-gated channel subunit alpha1 C)
- Reln (reelin)
- Nrbp1 (nuclear receptor binding protein 1)
- Dnajb9 (DnaJ heat shock protein family (Hsp40) member B9)
- Ppm1b (protein phosphatase, Mg2+/Mn2+ dependent, 1B)
- Xkr6 (XK related 6)
- Ptpn13 (protein tyrosine phosphatase, non-receptor type 13)
- Gtf2e1 (general transcription factor IIE subunit 1)
- Inpp4a (inositol polyphosphate-4-phosphatase type I A)
- Chsy1 (chondroitin sulfate synthase 1)
- Tln1 (talin 1)
- Slc30a4 (solute carrier family 30 member 4)
- Ckap4 (cytoskeleton-associated protein 4)
- Gem (GTP binding protein overexpressed in skeletal muscle)
- Hook1 (hook microtubule-tethering protein 1)
- Cnot7 (CCR4-NOT transcription complex, subunit 7)
- Cert1 (ceramide transporter 1)
- Slc23a1 (solute carrier family 23 member 1)
- Lrp1 (LDL receptor related protein 1)
- Plppr4 (phospholipid phosphatase related 4)
- Csnk1g3 (casein kinase 1, gamma 3)
- Mboat2 (membrane bound glycerophospholipid O-acyltransferase 2)
- Npc2 (NPC intracellular cholesterol transporter 2)
- Marcks (myristoylated alanine rich protein kinase C substrate)
- Smim13 (small integral membrane protein 13)
- Lats2 (large tumor suppressor kinase 2)
- Sfr1 (SWI5-dependent homologous recombination repair protein 1)
- Pcmtd1 (protein-L-isoaspartate (D-aspartate) O-methyltransferase domain containing 1)
- Golga7 (golgin A7)
- Mmgt2 (membrane magnesium transporter 2)
- Pkia (cAMP-dependent protein kinase inhibitor alpha)
- Srsf1 (serine and arginine rich splicing factor 1)
- Gabarapl2 (GABA type A receptor associated protein like 2)
- Ptpn12 (protein tyrosine phosphatase, non-receptor type 12)
- Evi5 (ecotropic viral integration site 5)
- Slc6a1 (solute carrier family 6 member 1)
- Cops8 (COP9 signalosome subunit 8)
- Rbm26 (RNA binding motif protein 26)
- Mad2l1bp (MAD2L1 binding protein)
- Rab21 (RAB21, member RAS oncogene family)
- Zfpm2 (zinc finger protein, multitype 2)
- Fat3 (FAT atypical cadherin 3)
- Gosr2 (golgi SNAP receptor complex member 2)
- Gpr75 (G protein-coupled receptor 75)
- Slc19a2 (solute carrier family 19 member 2)
- C8h11orf87 (similar to human chromosome 11 open reading frame 87)
- Mims1 (mitochondrial inner membrane scaffold 1)
- Robo2 (roundabout guidance receptor 2)
- Hipk1 (homeodomain interacting protein kinase 1)
- Syvn1 (synoviolin 1)
- Cep41 (centrosomal protein 41)
- Eif2b5 (eukaryotic translation initiation factor 2B subunit epsilon)

Predicted targets, score 90 to 100 (69):
- Acsbg1 (acyl-CoA synthetase bubblegum family member 1)
- Ap1s2 (adaptor related protein complex 1 subunit sigma 2)
- Arih1 (ariadne RBR E3 ubiquitin protein ligase 1)
- Bag5 (BAG cochaperone 5)
- Bap1 (BRCA1 associated deubiquitinase 1)
- Cbr4 (carbonyl reductase 4)
- Cdk17 (cyclin-dependent kinase 17)
- Cfl2 (cofilin 2)
- Dennd5a (DENN domain containing 5A)
- Desi2 (desumoylating isopeptidase 2)
- Dpy19l1 (dpy-19 like C-mannosyltransferase 1)
- Elmod2 (ELMO domain containing 2)
- Eloc (elongin C)
- Errfi1 (ERBB receptor feedback inhibitor 1)
- Fbxo33 (F-box protein 33)
- Fhl1 (four and a half LIM domains 1)
- Fn1 (fibronectin 1)
- Gabpa (GA binding protein transcription factor subunit alpha)
- Git2 (GIT ArfGAP 2)
- Gpm6a (glycoprotein m6a)
- Gpr158 (G protein-coupled receptor 158)
- Grin2a (glutamate ionotropic receptor NMDA type subunit 2A)
- Gtf3c4 (general transcription factor IIIC subunit 4)
- Hapstr1 (HUWE1 associated protein modifying stress responses)
- Igsf10 (immunoglobulin superfamily, member 10)
- Jun (Jun proto-oncogene, AP-1 transcription factor subunit)
- Khdrbs1 (KH RNA binding domain containing, signal transduction associated 1)
- Lhfpl6 (LHFPL tetraspan subfamily member 6)
- Mgat2 (alpha-1,6-mannosyl-glycoprotein 2-beta-N-acetylglucosaminyltransferase)
- Mmd (monocyte to macrophage differentiation-associated)
- Mmd2 (monocyte to macrophage differentiation-associated 2)
- Mospd2 (motile sperm domain containing 2)
- Mprip (myosin phosphatase Rho interacting protein)
- Ndfip2 (Nedd4 family interacting protein 2)
- Ndst1 (N-deacetylase and N-sulfotransferase 1)
- Nsun6 (NOP2/Sun RNA methyltransferase 6)
- Osbpl11 (oxysterol binding protein-like 11)
- Pdik1l (PDLIM1 interacting kinase 1 like)
- Phtf2 (putative homeodomain transcription factor 2)
- Pik3ca (phosphatidylinositol-4,5-bisphosphate 3-kinase, catalytic subunit alpha)
- Pik3cb (phosphatidylinositol-4,5-bisphosphate 3-kinase, catalytic subunit beta)
- Polr1f (RNA polymerase I subunit F)
- Ppp1r9b (protein phosphatase 1, regulatory subunit 9B)
- Ptpn21 (protein tyrosine phosphatase, non-receptor type 21)
- Rap2c (RAP2C, member of RAS oncogene family)
- Rbsn (rabenosyn, RAB effector)
- Rgl1 (ral guanine nucleotide dissociation stimulator like 1)
- Rnf168 (ring finger protein 168)
- Rps6kb1 (ribosomal protein S6 kinase B1)
- Rtca (RNA 3'-terminal phosphate cyclase)
- Rtf1 (Rtf1, Paf1/RNA polymerase II complex component, homolog (S. cerevisiae))
- Scd (stearoyl-CoA desaturase)
- Sesn1 (sestrin 1)
- Slc35a2 (solute carrier family 35 member A2)
- Slc38a2 (solute carrier family 38, member 2)
- Slit2 (slit guidance ligand 2)
- Slitrk1 (SLIT and NTRK-like family, member 1)
- Spag9 (sperm associated antigen 9)
- Spryd7 (SPRY domain containing 7)
- Sptssa (serine palmitoyltransferase, small subunit A)
- Tfap2a (transcription factor AP-2 alpha)
- Tmem41b (transmembrane protein 41B)
- Tob1 (transducer of ErbB-2.1)
- Tubb5 (tubulin, beta 5 class I)
- Ugt8 (UDP glycosyltransferase 8)
- Xkr8 (XK related 8)
- Zeb1 (zinc finger E-box binding homeobox 1)
- Zfand6 (zinc finger AN1-type containing 6)
- Zfp532 (zinc finger protein 532)

Transcript models since retired from RefSeq, score 80 or more (6):
- NM_001109161
- NM_001014170
- NM_001109157
- NM_001257352
- NM_001024787
- NM_001108185
